# Hypertrichosis

Organism: Homo sapiens
Source: Human Phenotype Ontology gene annotations

Hypertrichosis is increased hair growth that is abnormal in quantity or location.

Genes with this phenotype in their diseases (123):
- ABCA5 (ATP binding cassette subfamily A member 5): gingival fibromatosis-hypertrichosis syndrome (OMIM:135400)
- ACTB (actin beta): CONGENITAL SMOOTH MUSCLE HAMARTOMA, WITH OR WITHOUT HEMIHYPERTROPHY (OMIM:620470, 1/1)
- ADAMTS2 (ADAM metallopeptidase with thrombospondin type 1 motif 2): Dermatosparaxis Ehlers-Danlos syndrome (ORPHA:1901, frequent)
- ADAMTSL2 (ADAMTS like 2): Dermatosparaxis Ehlers-Danlos syndrome (ORPHA:1901, frequent)
- AFF3 (ALF transcription elongation factor 3): KINSSHIP syndrome (OMIM:619297, 22/33)
- AIP (AHR interacting HSP90 co-chaperone): Acromegaly (ORPHA:963, occasional)
- ALG9 (ALG9 alpha-1,2-mannosyltransferase): ALG9-CDG (ORPHA:79328, occasional)
- ALK (ALK receptor tyrosine kinase): Large/giant congenital melanocytic nevus (ORPHA:626, occasional)
- ARID1A (AT-rich interaction domain 1A): Coffin-Siris syndrome (ORPHA:1465, very frequent)
- ARID1B (AT-rich interaction domain 1B): Coffin-Siris syndrome 1 (OMIM:135900, 2/9); Coffin-Siris syndrome (ORPHA:1465, very frequent)
- ARID2 (AT-rich interaction domain 2): Coffin-Siris syndrome (ORPHA:1465, very frequent)
- ASXL1 (ASXL transcriptional regulator 1): Bohring-Opitz syndrome (ORPHA:97297, frequent); Bohring-Opitz syndrome (OMIM:605039, 6/7)
- ASXL2 (ASXL transcriptional regulator 2): Shashi-Pena syndrome (OMIM:617190, 1/6)
- ATP6V1B2 (ATPase H+ transporting V1 subunit B2): Zimmermann-Laband syndrome 2 (OMIM:616455, 1/2)
- BAP1 (BRCA1 associated deubiquitinase 1): Kury-Isidor syndrome (OMIM:619762, 3/11)
- BGN (biglycan): Meester-Loeys syndrome (OMIM:300989, 2/3)
- BLM (BLM RecQ like helicase): Bloom syndrome (OMIM:210900)
- BRAF (B-Raf proto-oncogene, serine/threonine kinase): Large/giant congenital melanocytic nevus (ORPHA:626, occasional)
- CACHD1 (cache domain containing 1): Davis-Wells syndrome (OMIM:621566, 2/5)
- CDKN2A (cyclin dependent kinase inhibitor 2A): Adrenocortical carcinoma (ORPHA:1501, frequent)
- CHASERR (CHD2 adjacent suppressive regulatory RNA): neurodevelopmental disorder with dysmorphic facies, absent speech and ambulation, and brain abnormalities (OMIM:621012, 1/1)
- CHMP1A (charged multivesicular body protein 1A): pontocerebellar hypoplasia type 8 (OMIM:614961, 1/6)
- CKAP2L (cytoskeleton associated protein 2L): Filippi syndrome (OMIM:272440, occasional)
- COG7 (component of oligomeric golgi complex 7): COG7-congenital disorder of glycosylation (OMIM:608779, 1/3)
- CTCF (CCCTC-binding factor): CTCF-related neurodevelopmental disorder (ORPHA:363611, occasional)
- CTNNB1 (catenin beta 1): Adrenocortical carcinoma (ORPHA:1501, frequent)
- CTSC (cathepsin C): Papillon-Lefèvre syndrome (ORPHA:678, occasional)
- DHRSX (dehydrogenase/reductase X-linked): congenital disorder of glycosylation, type 1DD (OMIM:301133, 1/4)
- DPAGT1 (dolichyl-phosphate N-acetylglucosaminephosphotransferase 1): DPAGT1-CDG (ORPHA:86309, occasional)
- DPF2 (double PHD fingers 2): Coffin-Siris syndrome (ORPHA:1465, very frequent)
- ELFN1 (extracellular leucine rich repeat and fibronectin type III domain containing 1): Dursun-Ozgul neurodevelopmental syndrome (OMIM:621344, 1/1)
- FBN1 (fibrillin 1): Stiff skin syndrome (ORPHA:2833, frequent)
- FOSL2 (FOS like 2, AP-1 transcription factor subunit): aplasia cutis-enamel dysplasia syndrome (OMIM:620789, 1/11)
- FRA10AC1 (FRA10A associated CGG repeat 1): neurodevelopmental disorder with growth retardation, dysmorphic facies, and corpus callosum abnormalities (OMIM:620113, 1/5)
- GJB4 (gap junction protein beta 4): erythrokeratodermia variabilis et progressiva 2 (OMIM:617524)
- GLB1 (galactosidase beta 1): GM1 gangliosidosis type 1 (OMIM:230500)
- GNA14 (G protein subunit alpha 14): Tufted angioma (ORPHA:1063, occasional); Kaposiform hemangioendothelioma (ORPHA:2122, occasional)
- GPC3 (glypican 3): Simpson-Golabi-Behmel syndrome type 1 (OMIM:312870, 1/1)
- GPR101 (G protein-coupled receptor 101): Acromegaly (ORPHA:963, occasional)
- HGSNAT (heparan-alpha-glucosaminide N-acetyltransferase): mucopolysaccharidosis type 3C (OMIM:252930, 2/11)
- HID1 (HID1 domain containing): developmental and epileptic encephalopathy 105 with hypopituitarism (OMIM:619983, 2/5)
- IARS2 (isoleucyl-tRNA synthetase 2, mitochondrial): Leigh syndrome (ORPHA:506, frequent)
- IDS (iduronate 2-sulfatase): mucopolysaccharidosis type 2 (OMIM:309900)
- IL6ST (interleukin 6 cytokine family signal transducer): immunodeficiency 94 with autoinflammation and dysmorphic facies (OMIM:619750, 1/1)
- INSR (insulin receptor): Donohue syndrome (OMIM:246200, 3/3); Rabson-Mendenhall syndrome (OMIM:262190); Donohue syndrome (ORPHA:508, very frequent); 1 more
- KCNK4 (potassium two pore domain channel subfamily K member 4): facial dysmorphism, hypertrichosis, epilepsy, intellectual/developmental delay, and gingival overgrowth syndrome (OMIM:618381, 3/3)
- KCNN3 (potassium calcium-activated channel subfamily N member 3): Zimmermann-Laband syndrome 3 (OMIM:618658, 1/3)
- KDM1A (lysine demethylase 1A): Palatal anomalies-widely spaced teeth-facial dysmorphism-developmental delay syndrome (ORPHA:477993, occasional)
- KDM2B (lysine demethylase 2B): neurodevelopmental disorder with congenital cardiac defects and variable renal and ocular abnormalities (OMIM:621474, 1/1)
- KDM6A (lysine demethylase 6A): Kabuki syndrome (ORPHA:2322, occasional)
- KIAA0753 (KIAA0753): short-rib thoracic dysplasia 21 without polydactyly (OMIM:619479, 1/1)
- KMT2D (lysine methyltransferase 2D): Kabuki syndrome (ORPHA:2322, occasional)
- KNSTRN (kinetochore localized astrin (SPAG5) binding protein): Combined immunodeficiency with facio-oculo-skeletal anomalies (ORPHA:221139, frequent)
- KRT10 (keratin 10): congenital reticular ichthyosiform erythroderma (OMIM:609165, 6/6)
- LTBP3 (latent transforming growth factor beta binding protein 3): brachyolmia-amelogenesis imperfecta syndrome (OMIM:601216)
- MAN2B1 (mannosidase alpha class 2B member 1): alpha-mannosidosis (OMIM:248500)
- MAPK1 (mitogen-activated protein kinase 1): Noonan syndrome 13 (OMIM:619087, 2/7)
- MARK2 (microtubule affinity regulating kinase 2): autosomal dominant intellectual developmental disorder 76 (OMIM:621285, 1/1)
- MAU2 (MAU2 sister chromatid cohesion factor): Cornelia de Lange syndrome 7 (OMIM:621570, 1/6)
- MT-CO1 (mitochondrially encoded cytochrome c oxidase I): MELAS (ORPHA:550, occasional)
- MT-CO2 (mitochondrially encoded cytochrome c oxidase II): MELAS (ORPHA:550, occasional)
- MT-CO3 (mitochondrially encoded cytochrome c oxidase III): MELAS (ORPHA:550, occasional)
- MT-ND1 (mitochondrially encoded NADH dehydrogenase 1): MELAS (ORPHA:550, occasional)
- MT-ND4 (mitochondrially encoded NADH dehydrogenase 4): MELAS (ORPHA:550, occasional)
- MT-ND5 (mitochondrially encoded NADH dehydrogenase 5): MELAS (ORPHA:550, occasional)
- MT-ND6 (mitochondrially encoded NADH dehydrogenase 6): MELAS (ORPHA:550, occasional)
- MT-TF (mitochondrially encoded tRNA phenylalanine): MELAS (ORPHA:550, occasional)
- MT-TH (mitochondrially encoded tRNA histidine): MELAS (ORPHA:550, occasional)
- MT-TL1 (mitochondrially encoded tRNA leucine 1 (UUA/G)): MELAS (ORPHA:550, occasional)
- MT-TQ (mitochondrially encoded tRNA glutamine): MELAS (ORPHA:550, occasional)
- MT-TS1 (mitochondrially encoded tRNA serine 1 (UCN)): MELAS (ORPHA:550, occasional)
- MT-TS2 (mitochondrially encoded tRNA serine 2 (AGU/C)): MELAS (ORPHA:550, occasional)
- MT-TW (mitochondrially encoded tRNA tryptophan): MELAS (ORPHA:550, occasional)
- NDUFA12 (NADH:ubiquinone oxidoreductase subunit A12): mitochondrial complex I deficiency, nuclear type 23 (OMIM:618244, 1/1)
- NFIX (nuclear factor I X): Marshall-Smith syndrome (OMIM:602535, 23/28)
- NRAS (NRAS proto-oncogene, GTPase): Large/giant congenital melanocytic nevus (ORPHA:626, occasional)
- NUS1 (NUS1 dehydrodolichyl diphosphate synthase subunit): congenital disorder of glycosylation, type Iaa (OMIM:617082, 1/2)
- PIGU (phosphatidylinositol glycan anchor biosynthesis class U): glycosylphosphatidylinositol biosynthesis defect 21 (OMIM:618590, 2/5)
- PIK3CD (phosphatidylinositol-4,5-bisphosphate 3-kinase catalytic subunit delta): Combined immunodeficiency with facio-oculo-skeletal anomalies (ORPHA:221139, frequent)
- PPOX (protoporphyrinogen oxidase): Variegate porphyria (ORPHA:79473, occasional)
- PRKAR1A (protein kinase cAMP-dependent type I regulatory subunit alpha): Adrenocortical carcinoma (ORPHA:1501, frequent)
- PRKG2 (protein kinase cGMP-dependent 2): acromesomelic dysplasia 4 (OMIM:619636, 1/1)
- PSMB8 (proteasome 20S subunit beta 8): proteasome-associated autoinflammatory syndrome 1 (OMIM:256040, 5/9)
- PUF60 (poly(U) binding splicing factor 60): Intellectual disability-cardiac anomalies-short stature-joint laxity syndrome (ORPHA:508498, frequent)
- RAB18 (RAB18, member RAS oncogene family): Warburg micro syndrome 3 (OMIM:614222)
- RAB3GAP1 (RAB3 GTPase activating protein catalytic subunit 1): Warburg micro syndrome 1 (OMIM:600118, 2/7)
- RAF1 (Raf-1 proto-oncogene, serine/threonine kinase): Large/giant congenital melanocytic nevus (ORPHA:626, occasional)
- RNF125 (ring finger protein 125): Tenorio syndrome (OMIM:616260, 1/6)
- RNU5B-1 (RNA, U5B small nuclear 1): neurodevelopmental disorder with seizures and joint laxity (OMIM:621302, 1/1)
- SETBP1 (SET binding protein 1): Schinzel-Giedion midface retraction syndrome (OMIM:269150)
- SLC25A24 (solute carrier family 25 member 24): Fontaine progeroid syndrome (OMIM:612289, 5/5)
- SLC29A3 (solute carrier family 29 member 3): H syndrome (ORPHA:168569, frequent)
- SMARCA2 (SWI/SNF related BAF chromatin remodeling complex subunit ATPase 2): intellectual disability-sparse hair-brachydactyly syndrome (OMIM:601358, 1/3)
- SMARCA4 (SWI/SNF related BAF chromatin remodeling complex subunit ATPase 4): Coffin-Siris syndrome (ORPHA:1465, very frequent); intellectual disability, autosomal dominant 16 (OMIM:614609, 12/12)
- SMARCB1 (SWI/SNF related BAF chromatin remodeling complex subunit B1): Coffin-Siris syndrome (ORPHA:1465, very frequent); intellectual disability, autosomal dominant 15 (OMIM:614608)
- SMARCC2 (SWI/SNF related BAF chromatin remodeling complex subunit C2): Coffin-Siris syndrome 8 (OMIM:618362, 6/15); Coffin-Siris syndrome (ORPHA:1465, very frequent)
- SMARCD1 (SWI/SNF related BAF chromatin remodeling complex subunit D1): Coffin-Siris syndrome (ORPHA:1465, very frequent)
- SMARCE1 (SWI/SNF related BAF chromatin remodeling complex subunit E1): Coffin-Siris syndrome (ORPHA:1465, very frequent)
- SNX14 (sorting nexin 14): autosomal recessive spinocerebellar ataxia 20 (OMIM:616354, 12/22)
- SOX11 (SRY-box transcription factor 11): Coffin-Siris syndrome (ORPHA:1465, very frequent); intellectual developmental disorder with microcephaly and with or without ocular malformations or hypogonadotropic hypogonadism (OMIM:615866, 2/2)
- SOX4 (SRY-box transcription factor 4): Coffin-Siris syndrome (ORPHA:1465, very frequent)
- SOX5 (SRY-box transcription factor 5): Large/giant congenital melanocytic nevus (ORPHA:626, occasional)
- SRD5A3 (steroid 5 alpha-reductase 3): SRD5A3-congenital disorder of glycosylation (OMIM:612379)
- SUZ12 (SUZ12 polycomb repressive complex 2 subunit): Imagawa-Matsumoto syndrome (OMIM:618786, 3/11)
- TERT (telomerase reverse transcriptase): Adrenocortical carcinoma (ORPHA:1501, frequent)
- TLK2 (tousled like kinase 2): intellectual developmental disorder, autosomal dominant 57 (OMIM:618050)
- TMCO1 (transmembrane and coiled-coil domains 1): craniofacial dysmorphism, skeletal anomalies, and impaired intellectual development 1 (OMIM:213980, 7/11)
- TMEM94 (transmembrane protein 94): intellectual developmental disorder with cardiac defects and dysmorphic facies (OMIM:618316, 10/10)
- TP53 (tumor protein p53): Adrenocortical carcinoma (ORPHA:1501, frequent)
- TRAIP (TRAF interacting protein): Seckel syndrome 9 (OMIM:616777, 1/3)
- TWIST2 (twist family bHLH transcription factor 2): Barber-Say syndrome (OMIM:209885, 12/12)
- UBR7 (ubiquitin protein ligase E3 component n-recognin 7): Li-Campeau syndrome (OMIM:619189, 1/7)
- UNC13A (unc-13 homolog A): neurodevelopmental disorder with hypotonia, epilepsy, and absent speech (OMIM:621455, 1/1)
- UROS (uroporphyrinogen III synthase): congenital erythropoietic porphyria (OMIM:263700)
- USP9X (ubiquitin specific peptidase 9 X-linked): X-linked female restricted facial dysmorphism-short stature-choanal atresia-intellectual disability (ORPHA:480880, occasional); intellectual developmental disorder, X-linked 99, syndromic, female-restricted (OMIM:300968, 5/17)
- VPS33A (VPS33A core subunit of CORVET and HOPS complexes): Mucopolysaccharidosis-like syndrome with congenital heart defects and hematopoietic disorders (ORPHA:505248, occasional)
- VPS37A (VPS37A subunit of ESCRT-I): hereditary spastic paraplegia 53 (OMIM:614898, 3/9)
- WBP11 (WW domain binding protein 11): vertebral, cardiac, tracheoesophageal, renal, and limb defects (OMIM:619227, 1/9)
- WDR83OS (WD repeat domain 83 opposite strand): neurodevelopmental disorder with variable familial hypercholanemia (OMIM:621016, 1/12)
- ZEB2 (zinc finger E-box binding homeobox 2): Large/giant congenital melanocytic nevus (ORPHA:626, occasional)
- ZFX (zinc finger protein X-linked): intellectual developmental disorder, X-linked, syndromic 37 (OMIM:301118, 2/2)
- ZNF699 (zinc finger protein 699): DEGCAGS syndrome (OMIM:619488, 1/13)
- ZNRF3 (zinc and ring finger 3): Adrenocortical carcinoma (ORPHA:1501, frequent)

Genes in whose patients this phenotype was looked for and not seen (1):
- GTF3C3 : neurodevelopmental disorder with dysmorphic facies, brain anomalies, and seizures (OMIM:621201, 0/11)

Further genes annotated to more specific terms (197):
ABCC9, ADAMTS3, ADAT3, AFF4, AFG2A, AHDC1, AMMECR1, ANKRD11, ARL3, ARX, ASH1L, ASXL3, B3GLCT, BCAS3, BICRA, BMP2, BORCS8, BPTF, BRD4, CASP2, CCDC47, CDC42, CDC42BPB, CDH11, CDH2,
CDK10, CDKL5, CDON, CERT1, CHD5, CHRNA7, CHSY1, CLCN3, CLP1, CNTNAP2, COX5A, CREBBP, CSNK2A1, CUL4B, CWF19L1, DDB1, DHX30, DOCK7, DOT1L, DYM, EBF3, EDN3, EDNRB, EHMT1, EIF4A2,
EMC10, EMILIN1, EP300, ERLIN2, ESAM, FBXL4, FBXO28, FBXO31, FEM1B, FGF3, FGFR1, FHL1, FLNA, FREM1, GABRA3, GATA1, GJA5, GJA8, GNB2, GNE, GNS, GTF3C3, HDAC8, HEATR3, HECTD4,
HIVEP2, HMGA2, HNRNPU, HSPA9, IGF1R, IL1RAPL1, JARID2, JKAMP, KATNB1, KCNH1, KCNMA1, KDM4B, KDM6B, KICS2, KIF26A, KIFBP, KIT, KLF13, KMT2A, KNL1, LEMD3, MAB21L1, MAP1B, MAPRE2, MASP1,
MBD5, MED13, MED16, MED27, MITF, NAGLU, NANS, NDST1, NECTIN1, NEU1, NIPBL, NKX6-2, NMNAT1, NOTCH2, NOTCH3, NSUN2, NUDT2, OGT, PACS1, PACS2, PAN2, PAX3, PCDHGC4, PGM2L1, PHF8,
PHIP, PIGN, PLCB4, PLOD1, POLR3A, PPFIA3, PPP1R15B, PRR12, PSMC3, PSMD12, PTBP1, PTCH1, RAB34, RAC1, RAD21, RAI1, RPS23, RUSC2, SCN4A, SETD5, SGSH, SLC1A4, SLC32A1, SLC4A10, SMC1A,
SMC3, SMCHD1, SMPD4, SMS, SNAI2, SOX10, SPEN, SPOP, SPTBN1, SRCAP, STAG1, TAF1, TAF4, TAF6, TALDO1, TASP1, TBCD, TBCK, TFE3, TMEM147, TOE1, TRAPPC10, TRAPPC9, TRIM8, TRIO,
TRMT1, TRMT10A, TTI2, TUBGCP2, UBAP2L, UBE2A, UBR5, UFC1, UGDH, UGP2, UQCC2, UROD, WAC, WARS1, WNT4, XYLT1, ZBTB20, ZIC2, ZMYND11, ZNF292, ZNF407, ZNF711

Identifier: HP:0000998
Parent terms: is a Abnormal hair quantity
Child terms with annotated genes: Facial hypertrichosis (230); Sacral hypertrichosis (1); Congenital, generalized hypertrichosis (3); Generalized hypertrichosis (7); Elbow hypertrichosis (3); Lumbar hypertrichosis (2); Thoracic hypertrichosis (2)
